Organism: Danio rerio
Source: Alliance of Genome Resources curated wild-type expression
Aspect: zebrafish anatomy

Genes expressed here (2):
- ccn2a (cellular communication network factor 2a): (Adult, RNA in situ) PMID:36458546
- ccn2b (cellular communication network factor 2b): (Adult, RNA in situ) PMID:36458546

Structure: intervertebral ligament
Ligament that connects adjacent vertebra. The intervertebral ligament (IVL) connects the posterior vertebral end plate to  the anterior vertebral end plate of adjacent vertebra. For example the IVL connects the posterior end plate of vertebra 14 to the anterior end plate of vertebra 15.  It is typically composed of three distinct layers: the notochord sheath which is mainly type II collagen; the outer elastin layer; and a layer of type I collagen fiber bundles.
Identifier: ZFA:0007119
Synonyms: annulus fibrosus; IVL
Parent terms: is a anatomical entity; is a ligament; part of vertebral column
